# snRNA processing

Organism: Canis lupus familiaris
Source: Gene Ontology annotations
Aspect: biological process
Evidence codes: IBA biological aspect of ancestor; IEA electronic annotation

Any process involved in the conversion of a primary small nuclear RNA (snRNA) transcript into a mature snRNA molecule. The primary function of snRNAs is processing pre-messenger RNA in the nucleus. They have also been shown to aid in the regulation of transcription factors (7SK RNA) or RNA polymerase II (B2 RNA), and maintaining the telomeres.

Genes annotated directly (1):
- INTS11 (integrator complex subunit 11): involved in, IBA; IEA

Genes annotated directly: involved in, IEA (18):
A0A8I3N2N4 TUT1 INTS5 INTS1 A0A8I3RYX8 A0A8I3N710 INTS2 INTS3 A0A8I3NHA0 INTS9 INTS8 INTS13 INTS14 INTS12 LOC100685895 INTS7 INTS10 A0A8I3P2I6

Further genes annotated to more specific terms (19):
DKC1, EXOSC2, EXOSC3, EXOSC4, EXOSC5, EXOSC6, EXOSC7, EXOSC8, EXOSC9, INTS6, INTS6L, LARP7, MEPCE, METTL16, METTL4, NHP2, NOP10, TOE1, USB1

Identifier: GO:0016180
Synonyms: snRNA maturation; snRNA production
Parent terms: is a RNA processing; is a snRNA metabolic process
Child terms with annotated genes: snRNA 3'-end processing (25); snRNA modification (7)
